Disease: anxiety disorder
Species: Danio rerio
Database: Alliance of Genome Resources disease annotations
Description: A cognitive disorder that involves an excessive, irrational dread of everyday situations.
Identifier: DOID:2030
Synonyms: anxiety; anxiety disorders; anxiety neuroses; anxiety state; neurotic anxiety state
Parent terms: is a cognitive disorder
Child terms with annotated genes: separation anxiety disorder (2); obsessive-compulsive disorder (13); neurocirculatory asthenia (9); generalized anxiety disorder (7); post-traumatic stress disorder (20); phobic disorder (5); panic disorder (12); acute stress disorder (29)
Evidence codes: IEA electronic annotation; TAS traceable author statement

Associated genes (57):
- manea (mannosidase, endo-alpha): implicated via orthology, IEA based on MANEA (Hsa)
- cyp3a65 (cytochrome P450, family 3, subfamily A, polypeptide 65): implicated via orthology, IEA based on Cyp3a2 (Rno)
- npy1r (neuropeptide Y receptor Y1): implicated via orthology, IEA based on Npy1r (Rno)
- sms (spermine synthase): implicated via orthology, IEA based on SMS (Hsa)
- cyp3c1 (cytochrome P450, family 3, subfamily c, polypeptide 1): implicated via orthology, IEA based on Cyp3a2 (Rno)
- crp7 (C-reactive protein 7): marker via orthology, IEA based on CRP (Hsa)
- scn1lab (sodium channel, voltage-gated, type I like, alpha b): implicated, TAS (s552) PMID:28812061
- bdnf (brain derived neurotrophic factor): marker via orthology, IEA based on Bdnf (Rno)
- creb1b (cAMP responsive element binding protein 1b): marker via orthology, IEA based on Creb1 (Rno)
- cnr2 (cannabinoid receptor 2): implicated, TAS (upr1) PMID:31236475
- ncor1 (nuclear receptor corepressor 1): implicated via orthology, IEA based on Ncor1 (Rno)
- avp (arginine vasopressin): implicated via orthology, IEA based on Avp (Rno)
- gad1a (glutamate decarboxylase 1a): marker via orthology, IEA based on Gad1 (Rno) | implicated via orthology, IEA based on GAD1 (Hsa)
- htr7a (5-hydroxytryptamine receptor 7a): implicated via orthology, IEA based on Htr7 (Rno)
- crp3 (C-reactive protein 3): marker via orthology, IEA based on CRP (Hsa)
- mc4r (melanocortin 4 receptor): marker via orthology, IEA based on Mc4r (Rno)
- ctnnd2b (catenin delta 2b): implicated via orthology, IEA based on CTNND2 (Hsa)
- tsc2 (TSC complex subunit 2): implicated, TAS (vu242) PMID:31932427
- esr2b (estrogen receptor 2b): implicated via orthology, IEA based on Esr2 (Rno)
- slc6a4b (solute carrier family 6 member 4b): implicated via orthology, IEA based on SLC6A4 (Hsa)
- htr1ab (5-hydroxytryptamine receptor 1A b): implicated via orthology, IEA based on HTR1A (Hsa), Htr1a (Mmu) | marker via orthology, IEA based on Htr1a (Rno)
- elk1 (ETS transcription factor ELK1): marker via orthology, IEA based on Elk1 (Rno)
- sat1a.2 (spermidine/spermine N1-acetyltransferase 1a, duplicate 2): implicated via orthology, IEA based on SAT1 (Hsa)
- pomca (proopiomelanocortin a): marker via orthology, IEA based on Pomc (Rno)
- oxt (oxytocin): implicated via orthology, IEA based on Avp (Rno)
- creb1a (cAMP responsive element binding protein 1a): marker via orthology, IEA based on Creb1 (Rno)
- crp5 (c-reactive protein, pentraxin-related 5): marker via orthology, IEA based on CRP (Hsa)
- crp4 (C-reactive protein 4): marker via orthology, IEA based on CRP (Hsa)
- tph2 (tryptophan hydroxylase 2 (tryptophan 5-monooxygenase)): implicated via orthology, IEA based on TPH2 (Hsa); IEA based on Tph2 (Rno)
- pomcb (proopiomelanocortin b): marker via orthology, IEA based on Pomc (Rno)
- ctnnd2a (catenin delta 2a): implicated via orthology, IEA based on CTNND2 (Hsa)
- sat1b (spermidine/spermine N1-acetyltransferase 1b): implicated via orthology, IEA based on SAT1 (Hsa)
- crp6 (C-reactive protein 6): marker via orthology, IEA based on CRP (Hsa)
- htr2cl1 (5-hydroxytryptamine (serotonin) receptor 2C, G protein-coupled-like 1): implicated via orthology, IEA based on Htr2c (Rno)
- gdnfa (glial cell derived neurotrophic factor a): implicated via orthology, IEA based on GDNF (Hsa)
- cyp3c3 (cytochrome P450, family 3, subfamily c, polypeptide 3): implicated via orthology, IEA based on Cyp3a2 (Rno)
- htr1b (5-hydroxytryptamine receptor 1B): implicated via orthology, IEA based on Htr1b (Rno)
- npy (neuropeptide Y): implicated via orthology, IEA based on NPY (Hsa)
- dnmt3bb.1 (DNA methyltransferase 3 beta, tandem duplicate b.1): marker via orthology, IEA based on Dnmt3b (Rno)
- l1camb (L1 cell adhesion molecule, paralog b): marker via orthology, IEA based on L1cam (Rno)
- gad1b (glutamate decarboxylase 1b): marker via orthology, IEA based on Gad1 (Rno) | implicated via orthology, IEA based on GAD1 (Hsa)
- lef1 (lymphoid enhancer binding factor 1): implicated, TAS (zd11) PMID:28837622
- drd2b (dopamine receptor D2b): implicated via orthology, IEA based on DRD2 (Hsa)
- drd2a (dopamine receptor D2a): implicated via orthology, IEA based on DRD2 (Hsa)
- esr2a (estrogen receptor 2a): implicated via orthology, IEA based on Esr2 (Rno)
- apcs (amyloid P component, serum): marker via orthology, IEA based on CRP (Hsa)
- spaw (southpaw): implicated, TAS PMID:26631467
- adra2a (adrenoceptor alpha 2A): implicated via orthology, IEA based on Adra2a (Rno)
- sat1a.1 (spermidine/spermine N1-acetyltransferase 1a, duplicate 1): implicated via orthology, IEA based on SAT1 (Hsa)
- gdnfb (glial cell derived neurotrophic factor b): implicated via orthology, IEA based on GDNF (Hsa)
- slc18a2 (solute carrier family 18 member 2): implicated, TAS (sus101) PMID:26801555; TAS (sus100) PMID:26801555
- fntb (farnesyltransferase, CAAX box, subunit beta): implicated via orthology, IEA based on FNTB (Hsa)
- ntrk2a (neurotrophic tyrosine kinase, receptor, type 2a): marker via orthology, IEA based on Ntrk2 (Rno)
- crhbp (corticotropin releasing hormone binding protein): implicated via orthology, IEA based on CRHBP (Hsa)
- htr1aa (5-hydroxytryptamine receptor 1A a): implicated via orthology, IEA based on HTR1A (Hsa), Htr1a (Mmu)
- slc6a4a (solute carrier family 6 member 4a): implicated via orthology, IEA based on SLC6A4 (Hsa), Slc6a4 (Rno)
- cyp3c4 (cytochrome P450, family 3, subfamily C, polypeptide 4): implicated via orthology, IEA based on Cyp3a2 (Rno)

Further genes annotated to more specific terms (47):
- hbl2 (hexose-binding lectin 2)
- maoa (monoamine oxidase a)
- ank3b (ankyrin 3b)
- hrasa (HRas proto-oncogene, GTPase a)
- cntnap2a (contactin associated protein 2a)
- oprm1 (opioid receptor, mu 1)
- adcyap1r1a (ADCYAP receptor type Ia)
- ank3a (ankyrin 3a)
- dbh (dopamine beta-hydroxylase (dopamine beta-monooxygenase))
- grin2aa (glutamate ionotropic receptor NMDA type subunit 2A a)
- baxa (BCL2 associated X, apoptosis regulator a)
- ache (acetylcholinesterase (Yt blood group))
- cntnap2b (contactin associated protein 2b)
- hrasb (HRas proto-oncogene, GTPase b)
- mdm2 (MDM2 proto-oncogene)
- ngfb (nerve growth factor b (beta polypeptide))
- mt-nd2 (NADH dehydrogenase 2, mitochondrial)
- caspbl (caspase b, like)
- hbl4 (hexose-binding lectin 4)
- hspa5 (heat shock protein family A (Hsp70) member 5)
- nppb (natriuretic peptide B)
- gnb3a (G protein subunit beta 3a)
- ngfa (nerve growth factor a (beta polypeptide))
- nr3c1 (nuclear receptor subfamily 3, group C, member 1 (glucocorticoid receptor))
- comtb (catechol-O-methyltransferase b)
- zgc:153993 (zgc:153993)
- wfs1a (Wolfram syndrome 1a (wolframin))
- cckbra (cholecystokinin B receptor a)
- mbl2 (mannose binding lectin 2)
- cckbrb (cholecystokinin B receptor b)
- bcl2a (BCL2 apoptosis regulator a)
- crhb (corticotropin releasing hormone b)
- slc6a2 (solute carrier family 6 member 2)
- znf462 (zinc finger protein 462)
- htr2aa (5-hydroxytryptamine receptor 2Aa)
- hbl1 (hexose-binding lectin 1)
- gper1 (G protein-coupled estrogen receptor 1)
- gnas (GNAS complex locus)
- slc6a3 (solute carrier family 6 member 3)
- caspa (caspase a)
- sigmar1 (sigma receptor chaperone 1)
- pdia3 (protein disulfide isomerase family A, member 3)
- med12 (mediator complex subunit 12)
- comta (catechol-O-methyltransferase a)
- htr2ab (5-hydroxytryptamine receptor 2Ab)
- gnb3b (G protein subunit beta 3b)
- caspb (caspase b)
